Gene list: negative regulation of endopeptidase activity (GO:0010951)
Species: Danio rerio
Database: FishEnrichr library GO Biological Process 2018
Set type: genes annotated to a Gene Ontology biological process

Genes (38):
agt, ahsga, ahsgb, cenph, fetub, kng1, reck, serpina1, serpina10a, serpina1l, serpina7, serpinb1, serpinb1l1, serpinb1l2, serpinb1l3, serpinb1l4, serpinc1, serpind1, serpine1, serpine2, serpine3, serpinf1, serpinf2a, serpinf2b, serping1,
serpinh1a, serpinh1b, serpinh2, serpini1, si:ch1073-416d2, si:ch211-186e20, si:ch211-262h13, si:ch211-284e20, timp2a, timp2b, timp4, zgc:173729, zgc:174259
